uterine fibroid
Mus musculus, Alliance of Genome Resources disease annotations

An uterine benign neoplasm derived from the smooth muscle layer of the uterus.

Identifier: DOID:13223
Synonyms: leiomyoma of corpus uteri; plexiform leiomyoma; UL; uterine fibroids; uterine leiomyoma; uterus fibroma
Parent terms: is a fibroma; is a uterine benign neoplasm; is a leiomyoma
Child terms with annotated genes: subserous uterine fibroid (1); uterus interstitial leiomyoma (1)
Evidence codes: IEA electronic annotation; TAS traceable author statement

Associated genes (15):
- Col4a2 (collagen, type IV, alpha 2): marker via orthology, IEA based on COL4A2 (Hsa)
- Tsc2 (TSC complex subunit 2): implicated, TAS (Tsc2<tm1.1Mjg>) PMID:23820898
- Gstm6 (glutathione S-transferase, mu 6): implicated via orthology, IEA based on GSTM5 (Hsa)
- Gstm2 (glutathione S-transferase, mu 2): implicated via orthology, IEA based on GSTM5 (Hsa)
- Tnrc6b (trinucleotide repeat containing 6b): implicated via orthology, IEA based on TNRC6B (Hsa)
- Ntm (neurotrimin): marker via orthology, IEA based on NTM (Hsa)
- Col6a3 (collagen, type VI, alpha 3): marker via orthology, IEA based on COL6A3 (Hsa)
- Gstm3 (glutathione S-transferase, mu 3): implicated via orthology, IEA based on GSTM5 (Hsa)
- Gstm1 (glutathione S-transferase, mu 1): implicated via orthology, IEA based on GSTM5 (Hsa)
- Bet1l (Bet1 golgi vesicular membrane trafficking protein like): implicated via orthology, IEA based on BET1L (Hsa)
- Ada (adenosine deaminase): implicated via orthology, IEA based on ADA (Hsa)
- Irs1 (insulin receptor substrate 1): marker via orthology, IEA based on IRS1 (Hsa)
- Nuak1 (NUAK family, SNF1-like kinase, 1): implicated via orthology, IEA based on NUAK1 (Hsa)
- Col4a1 (collagen, type IV, alpha 1): marker via orthology, IEA based on COL4A1 (Hsa)
- Dapk1 (death associated protein kinase 1): implicated via orthology, IEA based on DAPK1 (Hsa)

Further genes annotated to more specific terms (1):
- Bcl2l1 (BCL2-like 1)
